Set: Annulate lamellae
Species: Homo sapiens
Database: Enrichr library Jensen COMPARTMENTS
Set type: proteins located in a subcellular compartment
Resource: http://compartments.jensenlab.org/

Genes (39):
EMD, TPR, LMNB1, MEN1, NUP58, NUP107, CCNB2, SLC6A4, SMCHD1, NUP93, SRY, ENO2, WT1, RPL23A, SERPINA1, NUP214, NRAS, TRIM33, TP53, MET, UBE2I, RANBP2, SUMO1, NUP188, CDK1,
MFGE8, NUP62, SNRPA, PTH, GJA8, BCL11B, RGPD2, NUP153, RANGAP1, NUTF2, NUP50, NUP210, NUP88, NUP98
